# regulation of modification of postsynaptic actin cytoskeleton

Organism: Homo sapiens
Source: miEAA, miRPathDB GO Biological process mature

microRNAs (3):
- hsa-miR-185-5p
- hsa-miR-221-3p
- hsa-miR-31-5p
